# Mowat-Wilson syndrome

Organism: Rattus norvegicus
Source: Rat Genome Database disease ontology annotations
Evidence codes: ISO sequence orthology; ISS sequence or structural similarity

A syndrome characterized by distinctive facial features, intellectual disability, delayed development, Hirschsprung disease and has material basis in de novo heterozygous mutation in the ZEB2 gene on chromosome 2q22.

Genes annotated directly (2):
- Adnp (activity-dependent neuroprotector homeobox): ISO from ClinVar PMID:25741868
- Zeb2 (zinc finger E-box binding homeobox 2): ISO from OMIM; ISO from ClinVar PMID:11448942; ISO from CTD PMID:15006694; 1 more

Identifier: DOID:0060485
Synonyms: Hirschsprung disease mental retardation syndrome; microcephaly, mental retardation, and distinct facial featrues, with or without Hirschprung disease; microcephaly, mental retardation, and distinct facial features, with or without Hirschsprung disease; MOWS; ZEB2-RELATED CONDITION
Parent terms: is a autosomal dominant disease; is a Hirschsprung's disease; is a intellectual disability; is a microcephaly; is a syndrome; is a Facies
